# velocity of movement increased

Organism: Caenorhabditis elegans
Source: WormBase phenotype annotations

Animals exhibit an increase in the net velocity of an animal

Genes whose perturbation gives this phenotype (7):
- acr-23 (Acetylcholine receptor monepantel-1;Betaine receptor acr-23): (allele) WBPaper00044071
- cdc-7 (non-specific serine/threonine protein kinase): (allele) WBPaper00046077
- dkf-2 (Serine/threonine-protein kinase dkf-2): (allele) WBPaper00046077
- H05L14.1 (Protein kinase domain-containing protein): (allele) WBPaper00046077
- mcu-1 (Calcium uniporter protein, mitochondrial): (allele) WBPaper00065125
- nsy-1 (Mitogen-activated protein kinase kinase kinase nsy-1;mitogen-activated protein kinase kinase kinase): (allele) WBPaper00046077
- pezo-1 (Piezo-type mechanosensitive ion channel component 1): (allele) WBPaper00066270

Identifier: WBPhenotype:0002327
Parent terms: is a velocity of movement variant
